GO term: regulation of mitotic sister chromatid separation
Species: Mus musculus
Database: Gene Ontology annotations
Description: Any process that modulates the frequency, rate or extent of mitotic sister chromatid separation. Mitotic sister chromatid separation is the process in which sister chromatids are physically detached from each other during mitosis.
Identifier: GO:0010965
Parent terms: is a regulation of chromosome separation
Regulates: regulates mitotic sister chromatid separation
Child terms with annotated genes: regulation of mitotic cell cycle spindle assembly checkpoint (23); positive regulation of mitotic sister chromatid separation (22); negative regulation of mitotic sister chromatid separation (36)
Aspect: biological process
Evidence codes: ISO sequence orthology; ISS sequence or structural similarity

Genes annotated directly (1):
- Tpr (translocated promoter region, nuclear basket protein): involved in, ISS; ISO

Further genes annotated to more specific terms (60):
- Anapc11 (anaphase promoting complex subunit 11)
- Anapc15 (anaphase promoting complex C subunit 15)
- Anapc5 (anaphase-promoting complex subunit 5)
- Anapc7 (anaphase promoting complex subunit 7)
- Apc (APC, WNT signaling pathway regulator)
- Arhgap33os (Rho GTPase activating protein 33, opposite strand)
- Atm (ataxia telangiectasia mutated)
- Aurkb (aurora kinase B)
- Birc5 (baculoviral IAP repeat-containing 5)
- Bub1 (BUB1, mitotic checkpoint serine/threonine kinase)
- Bub1b (BUB1B, mitotic checkpoint serine/threonine kinase)
- Bub3 (BUB3 mitotic checkpoint protein)
- Ccnb1 (cyclin B1)
- Cdc16 (CDC16 cell division cycle 16)
- Cdc20 (cell division cycle 20)
- Cdc23 (CDC23 cell division cycle 23)
- Cdca8 (cell division cycle associated 8)
- Cdk5rap2 (CDK5 regulatory subunit associated protein 2)
- Cenpe (centromere protein E)
- Cep192 (centrosomal protein 192)
- Cul3 (cullin 3)
- Dusp1 (dual specificity phosphatase 1)
- Dync1li1 (dynein cytoplasmic 1 light intermediate chain 1)
- Fbxo5 (F-box protein 5)
- Gen1 (GEN1, Holliday junction 5' flap endonuclease)
- Haspin (histone H3 associated protein kinase)
- Ik (IK cytokine)
- Incenp (inner centromere protein)
- Khdc3 (KH domain containing 3, subcortical maternal complex member)
- Klhl22 (kelch-like 22)
- Knl1 (kinetochore scaffold 1)
- Kntc1 (kinetochore associated 1)
- Lcmt1 (leucine carboxyl methyltransferase 1)
- Mad1l1 (MAD1 mitotic arrest deficient 1-like 1)
- Mad2l1 (MAD2 mitotic arrest deficient-like 1)
- Mad2l1bp (MAD2L1 binding protein)
- Ndc80 (NDC80 kinetochore complex component)
- Nsmce2 (NSE2/MMS21 homolog, SMC5-SMC6 complex SUMO ligase)
- Nuf2 (NUF2, NDC80 kinetochore complex component)
- Plk1 (polo like kinase 1)
- Prap1 (proline-rich acidic protein 1)
- Prpf4b (pre-mRNA processing factor 4B)
- Psmg2 (proteasome (prosome, macropain) assembly chaperone 2)
- Rad21 (RAD21 cohesin complex component)
- Rb1 (RB transcriptional corepressor 1)
- Ska1 (spindle and kinetochore associated complex subunit 1)
- Ska3 (spindle and kinetochore associated complex subunit 3)
- Spc24 (SPC24, NDC80 kinetochore complex component, homolog (S. cerevisiae))
- Spc25 (SPC25, NDC80 kinetochore complex component, homolog (S. cerevisiae))
- Spdl1 (spindle apparatus coiled-coil protein 1)
- Tex14 (testis expressed gene 14 intercellular bridge forming factor)
- Trip13 (thyroid hormone receptor interactor 13)
- Ttk (Ttk protein kinase)
- Ube2c (ubiquitin-conjugating enzyme E2C)
- Usp44 (ubiquitin specific peptidase 44)
- Xrcc3 (X-ray repair complementing 3)
- Zfp207 (zinc finger protein 207)
- Zw10 (zw10 kinetochore protein)
- Zwilch (zwilch kinetochore protein)
- Zwint (ZW10 interactor)
